Relations of Homo sapiens ACTR6 in curated interaction databases, through Pathway Commons

ACTR6 interacts with ACTL6A (IntAct/BioGRID/HPRD) [PMID 15647280, 16230350, 35831314]; ACTR5 (HPRD) [PMID 16230350]; ACTR8 (HPRD) [PMID 16230350]; AK2 (IntAct) [PMID 17353931]; ANP32E (IntAct) [PMID 24463511]; BRD8 (IntAct/HPRD) [PMID 15647280, 16230350, 24463511]; C2orf49 (BioGRID) [PMID 33961781]; CARD8 (IntAct/BioGRID) [PMID 26186194, 28514442]; CHMP5 (BioGRID) [PMID 26344197]; CSGALNACT1 (BioGRID) [PMID 33961781]; DMAP1 (IntAct/BioGRID/HPRD) [PMID 15647280, 16230350, 24463511, 26186194, 28514442, 33961781]; DR1 (BioGRID) [PMID 33961781]; EEF1B2 (IntAct) [PMID 17353931]; EHMT2 (IntAct) [PMID 26028330]; EIF3M (IntAct) [PMID 17353931]; ELF1 (IntAct/BioGRID) [PMID 35140242]; ELF2 (IntAct/BioGRID) [PMID 35140242]; ELF4 (IntAct/BioGRID) [PMID 35140242]; EP400 (IntAct/HPRD) [PMID 15647280, 16230350, 24463511]; EPC1 (IntAct/HPRD) [PMID 15647280, 16230350, 24463511]; EPC2 (IntAct) [PMID 15647280, 24463511]; FEV (IntAct/BioGRID) [PMID 35140242]; FSCN1 (IntAct) [PMID 17353931]; FUZ (IntAct/BioGRID) [PMID 28514442]; GATA3 (IntAct) [PMID 26028330].
ACTR6 interacts with GDI2 (IntAct) [PMID 17353931]; H1-4 (BioGRID) [PMID 35831314]; H2AZ1 (IntAct/BioGRID) [PMID 20473270, 22467210, 24463511, 33961781]; H2BC1 (IntAct/BioGRID) [PMID 26186194, 28514442, 33961781]; H2BC10 (IntAct/BioGRID) [PMID 24463511, 25281560, 33961781]; H2BC21 (BioGRID) [PMID 35271311]; H2BC26 (BioGRID) [PMID 33961781]; H2BC3 (BioGRID) [PMID 27248496]; H2BC4 (IntAct/BioGRID) [PMID 24463511, 25281560, 33961781]; H2BC6 (IntAct/BioGRID) [PMID 24463511, 25281560, 33961781]; H2BC7 (IntAct/BioGRID) [PMID 24463511, 25281560, 33961781]; H2BC8 (IntAct/BioGRID) [PMID 24463511, 25281560, 33961781]; H4C1 (BioGRID) [PMID 30804502]; H4C11 (BioGRID) [PMID 30804502]; H4C12 (BioGRID) [PMID 30804502]; H4C13 (BioGRID) [PMID 30804502]; H4C14 (BioGRID) [PMID 30804502]; H4C15 (BioGRID) [PMID 30804502]; H4C16 (BioGRID) [PMID 30804502]; H4C2 (BioGRID) [PMID 30804502]; H4C3 (BioGRID) [PMID 30804502]; H4C4 (BioGRID) [PMID 30804502]; H4C5 (BioGRID) [PMID 30804502]; H4C6 (BioGRID) [PMID 30804502]; H4C8 (BioGRID) [PMID 30804502].
ACTR6 interacts with H4C9 (BioGRID) [PMID 30804502]; HNF4A (IntAct/BioGRID) [PMID 35140242]; ING3 (IntAct/HPRD) [PMID 15647280, 16230350, 24463511]; INO80B (HPRD) [PMID 16230350]; INO80C (HPRD) [PMID 16230350]; INO80E (HPRD) [PMID 16230350]; IPO9 (IntAct) [PMID 24463511]; KAT5 (IntAct/HPRD) [PMID 15647280, 16230350, 24463511]; KIF4A (BioGRID) [PMID 26344197]; KLF16 (IntAct/BioGRID) [PMID 35140242]; MAD2L1 (BioGRID) [PMID 33961781]; MAT2A (IntAct) [PMID 17353931]; MEAF6 (IntAct/HPRD) [PMID 15647280, 16230350]; MORF4L1 (IntAct/HPRD) [PMID 15647280, 16230350, 24463511]; MORF4L2 (IntAct/HPRD) [PMID 15647280, 16230350, 24463511]; MRGBP (IntAct/HPRD) [PMID 15647280, 16230350, 24463511]; MTA3 (IntAct) [PMID 26028330]; NFATC2IP (IntAct/BioGRID) [PMID 28514442, 33961781]; NFRKB (HPRD) [PMID 16230350]; P4HA3 (IntAct/BioGRID) [PMID 28514442, 33961781]; PCBP1 (IntAct) [PMID 17353931]; PRKDC (IntAct) [PMID 24463511]; PRKN (BioGRID) [PMID 35256949]; PSMA1 (IntAct) [PMID 17353931]; PSMA7 (IntAct) [PMID 17353931].
ACTR6 interacts with PUS7 (BioGRID) [PMID 26344197]; QPRT (IntAct/BioGRID) [PMID 26186194, 28514442, 33961781]; RAMP2 (HPRD) [PMID 16230350]; RFXANK (IntAct) [PMID 17353931]; RPL3 (IntAct) [PMID 17353931]; RUVBL1 (IntAct/BioGRID/HPRD) [PMID 15647280, 16230350, 24463511, 26344197, 28514442, 33961781 and 2 more]; RUVBL2 (IntAct/BioGRID/HPRD) [PMID 15647280, 16230350, 17643375, 24463511, 26344197, 28514442 and 3 more]; SIRT6 (BioGRID) [PMID 34244565]; SLC16A11 (IntAct) [PMID 28666119]; SRCAP (IntAct/BioGRID/HPRD) [PMID 15647280, 16230350, 24463511, 26186194, 28514442, 33961781 and 1 more]; SRSF11 (BioGRID) [PMID 35831314]; SSRP1 (IntAct) [PMID 24463511]; STAU1 (BioGRID) [PMID 29395067]; STRAP (IntAct) [PMID 17353931]; SUPT16H (IntAct) [PMID 24463511]; TAGLN2 (IntAct) [PMID 17353931]; TKT (IntAct) [PMID 17353931]; TMEM192 (BioGRID) [PMID 35271311]; TRIM24 (BioGRID) [PMID 31753913]; TROAP (HPRD) [PMID 16230350]; TRRAP (IntAct/HPRD) [PMID 15647280, 16230350, 24463511]; UBXN2B (IntAct/BioGRID) [PMID 26186194, 28514442, 33961781]; VPS72 (IntAct/BioGRID/HPRD) [PMID 15647280, 16230350, 24463511, 35831314]; XRCC5 (IntAct) [PMID 24463511]; YEATS4 (IntAct/BioGRID/HPRD) [PMID 15647280, 16230350, 24463511, 26186194, 26496610, 28514442 and 1 more].
ACTR6 interacts with YWHAE (BioGRID) [PMID 26344197]; YY1 (IntAct/BioGRID) [PMID 35140242]; ZNHIT1 (IntAct/BioGRID/HPRD) [PMID 15647280, 16230350, 20473270, 24463511, 26186194, 28514442 and 3 more].
ACTR6 is in a complex with ACTL6A (IntAct/CORUM) [PMID 14681455, 15647280, 16634648, 17101442, 25176633]; DMAP1 (IntAct) [PMID 14681455, 15647280, 16634648, 17101442, 25176633]; EAF2 (CORUM) [PMID 15647280]; H2AZ1 (CORUM) [PMID 15647280]; RUVBL1 (IntAct/CORUM) [PMID 14681455, 15647280, 16634648, 17101442, 25176633]; RUVBL2 (IntAct/CORUM) [PMID 14681455, 15647280, 16634648, 17101442, 25176633]; SRCAP (IntAct/CORUM) [PMID 14681455, 15647280, 16634648, 17101442, 25176633]; VPS72 (IntAct/CORUM) [PMID 14681455, 15647280, 16634648, 17101442, 25176633]; YEATS4 (IntAct/CORUM) [PMID 14681455, 15647280, 16634648, 17101442, 25176633]; ZNHIT1 (IntAct/CORUM) [PMID 14681455, 15647280, 16634648, 17101442, 25176633].